Organism: Homo sapiens
Source: ChEA3 tissue library, muscle
Content: genes co-expressed with the factor in samples of this tissue

Co-expressed genes (300):
CUL5, ZNF181, SYNJ2BP, NAA30, MRPS30, RRAGD, TMLHE, GIN1, ZBTB44, PPM1A, ANO5, ZNF658, ZYG11B, PKIA, ZNF41, DIS3L, IDE, ZNF25, HSF2, STAU2, FBXO3, USP38, EPM2A, MPP7, CLPX,
APPL1, DENND1B, MRPL35, QRSL1, OXR1, TCAIM, LRPPRC, PHTF2, USP25, AGL, RHOT1, UBR3, ZNF252P, FASTKD2, NDUFS1, KLHL8, GUF1, AMD1P3, RMND5A, TARS3, PPP1R3A, HSDL2, PPP2R3A, CIPC, LYRM7,
SAR1B, OXNAD1, FBXO34, PPP3CC, COQ7, LRRC39, NNT, NEDD1, PCMTD1, DPP8, ANKRD46, XK, MAPDA, ASB11, HOMER1, EXOC6, KIAA0408, ADSL, SOS2, PDIK1L, ANKRD40, GFM1, PTCD3, BTBD1, KIAA0232,
KAT2B, PDHX, VWA8, AP5M1, AKAP19, BOLL, AC013461.1, RCHY1, NDUFB5, CPEB3, LRRC2, FSD2, DNAJC27, PYGO1, TAPT1, PPP1R3B, OSBPL11, NIPSNAP2, PTPN4, ZNF658B, ISCA1, TMEM170B, GPD1L, DDX59, PLA2G12A,
LMOD2, KPNA4, PLCL2, KPNA3, ARK2N, ASB14, CLASP2, MIA2, PANK1, CUL2, GCFC2, NUDT3, PAIP2B, AKTIP, SLCO5A1, BKGD, MRS2, PRKAB2, ENPP4, DBT, AQP4, NRG4, SLC7A2, PPP6C, KLHL31,
DLAT, NARS2, ZNF33A, SLC9A2, GNPAT, MYOT, UBE2G1, PRKAA2, CFL2, PPP1R3C, TOMM70, CRBN, FBXL17, CAPZA2, RMP64, OPA1, ATE1, FAM185A, FAF1, UBE3A, FBXO40, SLC49A4, USP13, RAVER2, PRKRA,
WWP1, TDRD3, PLCL1, DCUN1D2, EGLN1, ZNF680, STX17, SLC25A12, MAP2K6, SUCLA2, RABEP1, CCDC43, RNF144B, TXLNB, AUH, CBR4, TRMT1L, SESN1, CLCN4, OMA1, NR1D2, ACAT1, NXPE3, ETFDH, NT5C3A,
MITF, SP4, GHR, FAN1, RPP14, RPS6KA3, FAM47E-STBD1, ZFP3, CCSER2, DTWD2, HBS1L, NDUFAF6, TMEM38B, PRKG1, SIRT5, CADM2, SSPN, PPARA, NGLY1, MYBPC1, REV1, YIPF7, GKAP1, FYTTD1, STARD7,
TTC33, LIAS, SIX4, C1orf21, PCBD2, TRDN, MIMS1, NDUFA9, AGTPBP1, LGALSL, SATB1, FBXO45, SLC47A1, PRKAR2A, POPDC3, UQCRC2, ABCB4, NDUFAF5, NKIRAS1, SLC25A4, FHL1, MID2, ZFYVE9, DUSP3, MCCC1,
VEZF1, CDC37L1, MTMR10, PHKA1, SLC25A46, ASB8, USP47, COX10, MTUS1, EYA4, CUL3, KLHL27, SFMBT1, PHKB, DUSP28, PTPN3, TBC1D4, CAB39, SGCG, SMCO1, CTNNA3, MAP10, ITGB6, POLB, FXR1,
PRKCQ, C14orf39, ARMC8, KBTBD12, NIPSNAP3B, PEX1, MPC2, ACADSB, COX15, C22orf39, VEZT, CNBP, UBE2D1, GPBP1L1, LMOD3, RMDN1, CACNA2D3, CHCHD3, ACYP2, TXNL1, CLIC5, ENSA, PPM1B, PDE4DIP, ZNF253,
EIF4E3, FAM220A, LRRC37A7P, P2RY1, SETD3, FUNDC2, RP11-345K20.2, TLCD4, CNOT4, VDAC3, NUDT12, USP15, ARIH2, RNF34, PRKN, MTNAP1, NEU3, ANAPC16, KBTBD2, KLHL24, DNAJC21, ART3, ENAM, ATP8A1, OSGEPL1

Transcription factor: THAP9 (THAP domain containing 9)
